Organism: Homo sapiens
Source: Harmonizome dataset GO Biological Process Annotations 2015
Set type: biological process

Genes (67):
- ADA (adenosine deaminase)
- PDE4D (phosphodiesterase 4D)
- ENTPD3 (ectonucleoside triphosphate diphosphohydrolase 3)
- NUDT12 (nudix hydrolase 12)
- MLYCD (malonyl-CoA decarboxylase)
- PDE11A (phosphodiesterase 11A)
- GDA (guanine deaminase)
- GPX1 (glutathione peroxidase 1)
- PDE1B (phosphodiesterase 1B)
- PDE4B (phosphodiesterase 4B)
- DNPH1 (2'-deoxynucleoside 5'-phosphate N-hydrolase 1)
- NTHL1 (nth like DNA glycosylase 1)
- NUDT9 (nudix hydrolase 9)
- PDE4C (phosphodiesterase 4C)
- ASPDH (aspartate dehydrogenase domain containing)
- DUT (deoxyuridine triphosphatase)
- NT5C2 (5'-nucleotidase, cytosolic II)
- XDH (xanthine dehydrogenase)
- NUDT3 (nudix hydrolase 3)
- NUDT5 (nudix hydrolase 5)
- TDG (thymine DNA glycosylase)
- PDE3B (phosphodiesterase 3B)
- NUDT18 (nudix hydrolase 18)
- HPRT1 (hypoxanthine phosphoribosyltransferase 1)
- GALT (galactose-1-phosphate uridylyltransferase)
- ENTPD4 (ectonucleoside triphosphate diphosphohydrolase 4)
- PDE10A (phosphodiesterase 10A)
- NUDT16 (nudix hydrolase 16)
- SAMHD1 (SAM and HD domain containing deoxynucleoside triphosphate triphosphohydrolase 1)
- SMUG1 (single-strand-selective monofunctional uracil-DNA glycosylase 1)
- NUDT7 (nudix hydrolase 7)
- CAT (catalase)
- ITPA (inosine triphosphatase)
- NUDT15 (nudix hydrolase 15)
- CNP (2',3'-cyclic nucleotide 3' phosphodiesterase)
- HINT1 (histidine triad nucleotide binding protein 1)
- MUTYH (mutY DNA glycosylase)
- AMPD3 (adenosine monophosphate deaminase 3)
- UNG (uracil DNA glycosylase)
- PDE8A (phosphodiesterase 8A)
- NT5E (5'-nucleotidase ecto)
- NT5C (5', 3'-nucleotidase, cytosolic)
- DERA (deoxyribose-phosphate aldolase)
- PDE2A (phosphodiesterase 2A)
- NUDT1 (nudix hydrolase 1)
- NT5C1A (5'-nucleotidase, cytosolic IA)
- MPG (N-methylpurine DNA glycosylase)
- PDE4A (phosphodiesterase 4A)
- PDE1A (phosphodiesterase 1A)
- MGAT1 (alpha-1,3-mannosyl-glycoprotein 2-beta-N-acetylglucosaminyltransferase)
- PDE3A (phosphodiesterase 3A)
- ENPP3 (ectonucleotide pyrophosphatase/phosphodiesterase 3)
- ENTPD2 (ectonucleoside triphosphate diphosphohydrolase 2)
- PDE7A (phosphodiesterase 7A)
- DCTPP1 (dCTP pyrophosphatase 1)
- ENPP1 (ectonucleotide pyrophosphatase/phosphodiesterase 1)
- NT5M (5',3'-nucleotidase, mitochondrial)
- ENTPD1 (ectonucleoside triphosphate diphosphohydrolase 1)
- PDE5A (phosphodiesterase 5A)
- UPP1 (uridine phosphorylase 1)
- PDE7B (phosphodiesterase 7B)
- PNP (purine nucleoside phosphorylase)
- PDE8B (phosphodiesterase 8B)
- OGG1 (8-oxoguanine DNA glycosylase)
- MBD4 (methyl-CpG binding domain 4, DNA glycosylase)
- UPP2 (uridine phosphorylase 2)
- PRTFDC1 (phosphoribosyl transferase domain containing 1)

Gene list: nucleoside phosphate catabolic process
The chemical reactions and pathways resulting in the breakdown of a nucleoside phosphate. (Gene Ontology, GO_1901292)
Link: http://amigo.geneontology.org/amigo/term/GO:1901292
